# PMC8068315-NIHMS1689264-supplement-3.xlsx-2 LowTra Up-Gene

Organism: Homo sapiens
Source: Enrichr library Rummagene signatures
Set type: gene sets mined from supplementary tables of open-access papers
Resource: https://rummagene.com/

Labelled up (50):
- PIP5KL1 (phosphatidylinositol-4-phosphate 5-kinase like 1)
- PTPN2 (protein tyrosine phosphatase non-receptor type 2)
- PPP1R12A (protein phosphatase 1 regulatory subunit 12A)
- PPP6R2 (protein phosphatase 6 regulatory subunit 2)
- DUSP14 (dual specificity phosphatase 14)
- TPTE2 (transmembrane phosphoinositide 3-phosphatase and tensin homolog 2)
- BMX (BMX non-receptor tyrosine kinase)
- CAMK1G (calcium/calmodulin dependent protein kinase IG)
- PIK3R2 (phosphoinositide-3-kinase regulatory subunit 2)
- PLPPR3 (phospholipid phosphatase related 3)
- INPP4A (inositol polyphosphate-4-phosphatase type I A)
- MTMR10 (myotubularin related protein 10)
- TAOK3 (TAO kinase 3)
- PPP1R16B (protein phosphatase 1 regulatory subunit 16B)
- PPM1H (protein phosphatase, Mg2+/Mn2+ dependent 1H)
- DUSP6 (dual specificity phosphatase 6)
- MAST1 (microtubule associated serine/threonine kinase 1)
- RIPK3 (receptor interacting serine/threonine kinase 3)
- MAPK8 (mitogen-activated protein kinase 8)
- RPAP2 (RNA polymerase II associated protein 2)
- PTK2B (protein tyrosine kinase 2 beta)
- MAPK15 (mitogen-activated protein kinase 15)
- KSR1 (kinase suppressor of ras 1)
- PPP1R11 (protein phosphatase 1 regulatory inhibitor subunit 11)
- INPP5E (inositol polyphosphate-5-phosphatase E)
- PPTC7 (protein phosphatase targeting COQ7)
- INPP5J (inositol polyphosphate-5-phosphatase J)
- STK33 (serine/threonine kinase 33)
- CAMKK1 (calcium/calmodulin dependent protein kinase kinase 1)
- AURKC (aurora kinase C)
- CDC14C (cell division cycle 14C)
- CDC14B (cell division cycle 14B)
- PPM1B (protein phosphatase, Mg2+/Mn2+ dependent 1B)
- PLPP5 (phospholipid phosphatase 5)
- TGFBR2 (transforming growth factor beta receptor 2)
- STK38 (serine/threonine kinase 38)
- PTP4A3 (protein tyrosine phosphatase 4A3)
- INPP4B (inositol polyphosphate-4-phosphatase type II B)
- PPP1R3E (protein phosphatase 1 regulatory subunit 3E)
- MTMR7 (myotubularin related protein 7)
- CDK3 (cyclin dependent kinase 3)
- PTPRF (protein tyrosine phosphatase receptor type F)
- CDK10 (cyclin dependent kinase 10)
- PTPN20 (protein tyrosine phosphatase non-receptor type 20)
- PPP6C (protein phosphatase 6 catalytic subunit)
- PPP1R18 (protein phosphatase 1 regulatory subunit 18)
- PPP1R3D (protein phosphatase 1 regulatory subunit 3D)
- TPTE (transmembrane phosphatase with tensin homology)
- PPM1A (protein phosphatase, Mg2+/Mn2+ dependent 1A)
- CDC7 (cell division cycle 7)

Study: PMC8068315
